Organism: Homo sapiens
Source: Harmonizome dataset DGIdb Drug Targets 2026
Set type: drug
Association: protein-drug associations by data aggregation and curation
Measurement: association by data aggregation

Genes (14):
ERCC5, ERCC2, KLC3, HNF1B, ERCC1, STMN1, CD74, RICTOR, XRCC5, XRCC1, SLC2A1, GSTP1, TYMS, ABCB1

Set: PLATINUM
A nickel group element atom that has formula Pt. (Chemical Entities of Biological Interest Ontology, CHEBI_33364)
Link: https://dgidb.org/results?searchType=drug&searchTerms=PLATINUM
